Gene set: HELLP syndrome ORPHA:244242
Species: Homo sapiens
Database: Enrichr library Orphanet Augmented 2021
Set type: genes associated with a disease
Resource: http://www.orphadata.org/

Genes (102):
- PLSCR4 (phospholipid scramblase 4)
- PLD1 (phospholipase D1)
- STOM (stomatin)
- VCAM1 (vascular cell adhesion molecule 1)
- CFB (complement factor B)
- SEC16B (SEC16 homolog B, endoplasmic reticulum export factor)
- COBLL1 (cordon-bleu WH2 repeat protein like 1)
- C1R (complement C1r)
- APOL1 (apolipoprotein L1)
- AADAC (arylacetamide deacetylase)
- GBP3 (guanylate binding protein 3)
- ADH1C (alcohol dehydrogenase 1C (class I), gamma polypeptide)
- FAM114A1 (family with sequence similarity 114 member A1)
- ABI3BP (ABI family member 3 binding protein)
- FNDC3B (fibronectin type III domain containing 3B)
- ABCA8 (ATP binding cassette subfamily A member 8)
- RNASE4 (ribonuclease A family member 4)
- C4B (complement C4B (Chido/Rodgers blood group))
- POSTN (periostin)
- SAA1 (serum amyloid A1)
- CD59 (CD59 molecule (CD59 blood group))
- PROS1 (protein S)
- FMOD (fibromodulin)
- C3 (complement C3)
- ANGPTL1 (angiopoietin like 1)
- RARRES1 (retinoic acid receptor responder 1)
- HFE (homeostatic iron regulator)
- TLR3 (toll like receptor 3)
- CFI (complement factor I)
- C4A (complement C4A (Chido/Rodgers blood group))
- AKR1C1 (aldo-keto reductase family 1 member C1)
- GABRE (gamma-aminobutyric acid type A receptor subunit epsilon)
- LUM (lumican)
- SCP2 (sterol carrier protein 2)
- CAVIN2 (caveolae associated protein 2)
- ZBTB38 (zinc finger and BTB domain containing 38)
- ASPN (asporin)
- C6 (complement C6)
- ANXA4 (annexin A4)
- PDLIM5 (PDZ and LIM domain 5)
- AKR1C3 (aldo-keto reductase family 1 member C3)
- HNMT (histamine N-methyltransferase)
- CCPG1 (cell cycle progression 1)
- ADH1B (alcohol dehydrogenase 1B (class I), beta polypeptide)
- BHMT2 (betaine--homocysteine S-methyltransferase 2)
- CFH (complement factor H)
- GIPC2 (GIPC PDZ domain containing family member 2)
- NTN4 (netrin 4)
- C1RL (complement C1r subcomponent like)
- ADH1A (alcohol dehydrogenase 1A (class I), alpha polypeptide)
- CP (ceruloplasmin)
- LYVE1 (lymphatic vessel endothelial hyaluronan receptor 1)
- MGP (matrix Gla protein)
- SERPINA3 (serpin family A member 3)
- IGFBP7 (insulin like growth factor binding protein 7)
- CYP4F12 (cytochrome P450 family 4 subfamily F member 12)
- ATP8B1 (ATPase phospholipid transporting 8B1)
- C1S (complement C1s)
- DHRS3 (dehydrogenase/reductase 3)
- TM4SF1 (transmembrane 4 L six family member 1)
- TSPAN8 (tetraspanin 8)
- CD46 (CD46 molecule)
- ADGRF5 (adhesion G protein-coupled receptor F5)
- HELLPAR (HELLP associated long non-coding RNA)
- LEPROT (leptin receptor overlapping transcript)
- ITGA1 (integrin subunit alpha 1)
- CCL14 (C-C motif chemokine ligand 14)
- IL33 (interleukin 33)
- TCIM (transcriptional and immune response regulator)
- UBD (ubiquitin like modifier D)
- NFE2L2 (NFE2 like bZIP transcription factor 2)
- APOL6 (apolipoprotein L6)
- DCN (decorin)
- TNFSF10 (TNF superfamily member 10)
- CYBRD1 (cytochrome b reductase 1)
- A2M (alpha-2-macroglobulin)
- C7 (complement C7)
- SRPX2 (sushi repeat containing protein X-linked 2)
- NNMT (nicotinamide N-methyltransferase)
- ALDH1A1 (aldehyde dehydrogenase 1 family member A1)
- ECM2 (extracellular matrix protein 2)
- ADGRL4 (adhesion G protein-coupled receptor L4)
- TMBIM1 (transmembrane BAX inhibitor motif containing 1)
- IL1R1 (interleukin 1 receptor type 1)
- PLA2R1 (phospholipase A2 receptor 1)
- PDK4 (pyruvate dehydrogenase kinase 4)
- C2 (complement C2)
- SLC40A1 (solute carrier family 40 member 1)
- TMEM59 (transmembrane protein 59)
- TGM2 (transglutaminase 2)
- NBR1 (NBR1 autophagy cargo receptor)
- PON3 (paraoxonase 3)
- FMO2 (flavin containing dimethylaniline monoxygenase 2)
- OSMR (oncostatin M receptor)
- IL6ST (interleukin 6 cytokine family signal transducer)
- CAST (calpastatin)
- SELENOP (selenoprotein P)
- PALMD (palmdelphin)
- EPAS1 (endothelial PAS domain protein 1)
- MBNL2 (muscleblind like splicing regulator 2)
- FMO3 (flavin containing dimethylaniline monoxygenase 3)
- AKR1C2 (aldo-keto reductase family 1 member C2)
